retinopathy-sensory neuropathy syndrome
Rattus norvegicus, Rat Genome Database disease ontology annotations

A syndrome characterized by progressive visual impairment due to retinopathy (usually retinitis pigmentosa) and progressive sensory neuropathy resulting in distal sensory loss of various modalities (vibration, proprioception, pain) that has material basis inhomozygous or compound heterozygous mutation in the FLVCR1 gene on chromosome 1q32.

Identifier: DOID:0061157
Synonyms: AXPC1; PCARP; POSTERIOR COLUMN ATAXIA-RETINITIS PIGMENTOSA SYNDROME; posterior column ataxia with retinitis pigmentosa; RETSNS
Parent terms: is a autosomal recessive disease; is a retinitis pigmentosa; is a syndrome; is a Ataxia
Evidence codes: ISO sequence orthology

Genes annotated directly (2):
- Flvcr1 (FLVCR choline and heme transporter 1): ISO from CTD; ISO from OMIM; ISO from ClinVar PMID:17576681
- Flvcr2 (FLVCR choline and putative heme transporter 2): ISO from ClinVar PMID:25741868
